# Gynecomastia

Organism: Homo sapiens
Source: Harmonizome dataset DISEASES Text-mining Gene-Disease Association Evidence Scores 2025
Set type: disease
Association: gene-disease associations from automated text-mining of biomedical literature
Measurement: association by text-mining

Genes (253):
PRL, AR, NR3C2, SHBG, CYP19A1, GNRH1, ESR1, KLK3, POMC, SRY, SRD5A2, CYP17A1, REN, IGF1, AMH, AFP, HSD17B3, PGR, ACE, BRCA2, ATP12A, ATP4A, CYP11B2, CYP11B1, CYP3A4,
HSD3B1, PROKR2, ALB, INSL3, INS, ANOS1, HSD3B2, DHRS11, ESR2, PHF6, BRCA1, CYP11A1, GNRHR, NR5A1, CYP21A2, CALB2, NR0B1, KISS1, CKMT1B, CYP2D6, CKMT2, CKM, CKB, SHOX, AGT,
ERBB2, DMXL2, KISS1R, TRH, SOX3, GPT, PPIG, PRKAR1A, HSD11B2, TAC3, STAR, PROK2, ZFY, GH1, LEP, LHCGR, SRD5A1, HSD17B1, TACR3, HRH2, GHRH, KIT, SLC5A2, SOX9, GPER1,
FOLH1, CSH1, DRD2, NPPB, CRH, TP53, CSH2, HTR1A, CD99, GHRL, PRLR, MME, SST, F2, AVP, IGFBP3, PDE5A, CD34, PTH, RSPO1, HTR2C, TGFB1, IL6, GHR, KRT7,
MEN1, CD99L2, GH2, BPY2, HTR2A, AKR1C3, NF1, ALPP, WT1, DMRT1, MAMLD1, DAZ1, WNT4, RNF216, HS6ST1, CHD7, IL17RD, CYP2C19, MYOM2, LYSMD2, CHEK2, CYP1A2, MSTN, EPO, CTNNB1,
MMEL1, AKT1, FGFR1, USP9Y, GCG, PALB2, IGF2, AMELX, DAZ3, SYP, SALL4, CRP, STK11, MTOR, CYP51A1, TNF, CYP2B6, CYP2C9, PIP, BPY2C, BPY2B, ARMC5, SOX10, IL1B, DHH,
DAZ2, BGLAP, NR3C1, KCNJ5, AMELY, FGF8, PRKACA, GLDN, KRT5, HESX1, SLC29A3, PRKACG, TEX11, HMGCR, GPT2, EGFR, PRKACB, GAST, DNAH8, BCL2, MC2R, AMHR2, PROP1, FGF9, NPPA,
FLRT3, OXT, ZFX, GNAS, EDN1, GTPBP6, CYP3A5, PTEN, PXDNL, PXDN, MAOA, FSHB, PPARG, ATP2B3, HSP90AA1, SULT2A1, ADIPOQ, ATP1A4, MYH14, UTY, ATP1A1, MAOB, PIK3C2A, CYB5A, CYP2C8,
NSMF, SERPINA6, LHX4, FST, CD4, RPGRIP1L, ESX1, CD68, YIPF1, FOXL2, USP26, KNG1, SMN2, HSP90AB1, SERPINE1, GATA3, POR, RXFP2, PRPH2, CASP3, DDX3Y, ALMS1, TMOD3, CHCHD5, DNAJB1,
SMN1, HSPA4, PIK3CA, SEMA3A, STS, PLCXD1, KRT20, NCAM1, ACR, FGF17, UGT1A4, GLP1R, DAZ4, ATM, EGF, ADRA1A, KCNA3, CEACAM5, UGT2B7, SERPINA7, GPX5, HSFY1, TSPY1, NCOA1, SSTR5,
AKR1C4, OTUD4, FBXO32
